# lutein catabolic process

Organism: Mus musculus
Source: Gene Ontology annotations
Aspect: biological process
Evidence codes: ISS sequence or structural similarity

The chemical reactions and pathways resulting in the breakdown of lutein.

Genes annotated directly (1):
- Bco2 (beta-carotene oxygenase 2): involved in, ISS

Identifier: GO:0062172
Synonyms: lutein breakdown; lutein catabolism; lutein degradation
Parent terms: is a xanthophyll catabolic process
